# GO0050786 rage receptor binding

Organism: Mus musculus
Source: miEAA, miRWalk GO mature

microRNAs (1):
mmu-miR-297a-5p
